# response to candesartan

Organism: Rattus norvegicus
Source: Gene Ontology annotations
Aspect: biological process
Evidence codes: IEP expression pattern

Any process that results in a change in state or activity of a cell or an organism (in terms of movement, secretion, enzyme production, gene expression, etc.) as a result of a candesartan stimulus.

Genes annotated directly (2):
- Scnn1a (sodium channel epithelial 1 subunit alpha): involved in, IEP PMID:18305093
- Scnn1g (sodium channel epithelial 1 subunit gamma): involved in, IEP PMID:18305093

Identifier: GO:1901556
Parent terms: is a response to nitrogen compound; is a response to oxygen-containing compound
